Organism: Homo sapiens
Source: ChEA3 tissue library, cervix
Content: genes co-expressed with the factor in samples of this tissue

Co-expressed genes (300):
SLC25A51, ZNF876P, USP6NL, RPL23AP7, ZNF468, ZNF627, TTC5, ANKRD20A7P, FAM107A, SETP2, AP5M1, COL6A4P2, DET1, ORC3, HERC2P4, RGPD2, ZNF564, ELMO2, CREB1, RP11-605P22.1, MOB1A, SCNN1G, IMPA1P1, ZNF28, HMGB1P21,
SYNJ2BP, DTWD1, AASDHPPT, HOXB2, RNF2, ZNF614, APBA1, PRPF18, ZNF573, FABP5, MED6, GUCY1A1, ZNF765, ZNF845, PLD5, IFT70A, RPL13AP7, ADCY10P1, RP11-274B21.13, RAB18, CASP8AP2, ERCC8, TAF1A, ZNF773, ZNF189,
RNF14, RP11-755J8.1, PABPC1P4, KRAS, CUL5, ZNF256, ZNF883, C2orf69, ZNF85, C21orf91, MAP9, ZNF19, SUGT1, APOBEC3F, C3orf38, ARK2N, ZNF605, CBR4, ANKRD18EP, THSD7A, ZNF571, FABP5P7, CIBAR1, EXO5, MOSMO,
LRRC8B, NPIPA8, NBPF3, MTRF1L, RP11-23J18.1, ZNF702P, DPY19L4, ZNF721, RP11-111F5.5, LL22NC03-80A10.6, GHRL, RP11-592N21.1, SMIM8, MGAT2, GLYATL1, RP11-113D6.10, TTC6, POLR1HASP, GTF2IP7, RPS10P2, CHRNB2, DUSP18, TMEM191C, CYP8B1, ZNF813,
OBI1, CERS6, DHX29, ZNF322, OGFRL1, SMIM31, TAOK1, ZC3H10, CTTNBP2NL, TMEM144, ZNF625, GPR63, ZNF525, HYDIN, ZNF577, AMY1B, HAPSTR1, PDXDC2P, PGGT1B, SYNJ2BP-COX16, UBE2Q2, CWC15, ZC3H12B, TZMP1, RP11-363H12.1,
TSPAN2, VENTX, CDC14A, FAM91A1, ZNF470, SIAH1, FRMPD2, XKR5, ROCK1, SMIM35, ZNF260, EPB41L5, NPIPA3, SPOPL, CSNK1A1, TMEM260, RPL5P23, RFPL3S, LINC01347, COCH, ATP1A2, ZNF718, ERMAP, ERICH2, ZFP92,
NXPH3, ZNF699, PIGBOS1, OSGEPL1, GNAI3, VASH1, ZNF816, FMN2, LARP6, RP11-643G16.4, PRSS3, HDAC9, CXXC4, EHBP1, AP4B1, MFAP3L, NUP210P3, RP11-756A22.7, JAKMIP1, RP11-330M2.4, KBTBD11, CEP164P1, DCDC1, MCM9, AGAP9,
RP11-506B6.7, RP3-449O17.1, ZFP90, KRABD5, ZNF136, RPL7L1P1, IFT38, DNAAF10, RPL23AP77, FOXA2, MOCS1, ZNF510, FAM231D, KCNJ13, AC000095.12, TUBBP5, PCDHA12, ZNF518A, RPS10P14, METTL21EP, ZNF420, PPP4R2, ZNF45, GASK1B, PRIM2,
SENP8, FRG1HP, TPRG1, SLC8A1, RP11-214O14.1, MAL2, ADH1B, TMEM265, MYB, GOLGA2P11, RP11-458D21.5, ZNF23, ZNF608, FRRS1L, BMS1P4, ZNF761, GUSBP2, PTMAP5, MRPS31P4, INO80D, TAL1, CTD-3035D6.1, GNB4, RNASE7, ZNF611,
MISFA, GIN1, CR848007.2, ELMO1, KCNIP4, ANKRD6, AC027612.6, RP11-504P24.3, ZNF410, RP11-3J10.7, ACYP2, AC097374.2, DHX57, SAXO2, SCN9A, ZC3H6, RP11-1305N21.3, MT3, BMS1, RP11-507M3.1, CSNK1G1, BLOC1S5, TCAF2P1, SOCS2, IFT70B,
CTB-95D12.1, BMS1P2, BP-2189O9.2, ANG, SEC22B, EXOC1, RPS9P1, SRD5A3, INTS12, SH3BGRL2, ZNF551, PRICKLE1, ANKRD20A1, PLA2G4E, MED28, CHST6, RP11-848P1.9, KIF27, ARAP2, FAM182B, ERV3-1, PARG, TUBA3E, TIRAP, PLGLB1,
DNAJB14, YTHDF3, RP11-611O2.3, STARD5, AMY1A, FAM110A, RPL23AP64, VMA12, ACMSD, RP11-27I1.4, NBPF1, TP53TG3, ZNF140, AC092573.2, ZSCAN32, RP11-364L4.1, TSGA13, SRP54-AS1, CTD-2550O8.7, AGAP7P, ZBTB32, UBXN8, LRRC37BP1, RP11-611L7.2, RAP2C

Transcription factor: ZNF14 (zinc finger protein 14)
